miRNA-mediated post-transcriptional gene silencing
Caenorhabditis elegans, Gene Ontology annotations

A post-transcriptional gene silencing pathway in which regulatory microRNAs (miRNAs) elicit silencing of specific target genes. miRNAs are endogenous 21-24 nucleotide small RNAs processed from stem-loop RNA precursors (pre-miRNAs). Once incorporated into a RNA-induced silencing complex (RISC), miRNAs can downregulate protein production by either of two posttranscriptional mechanisms: endonucleolytic cleavage of the RNA (often mRNA) or mRNA translational repression, usually accompanied by poly-A tail shortening and subsequent degradation of the mRNA. miRNAs are present in all the animals and in plants, whereas siRNAs are present in lower animals and in plants.

Identifier: GO:0035195
Synonyms: gene silencing by microRNA; gene silencing by miRNA; microRNA-mediated gene silencing
Parent terms: is a regulatory ncRNA-mediated post-transcriptional gene silencing
Child terms with annotated genes: miRNA-mediated gene silencing by mRNA destabilization (3)
Aspect: biological process
Evidence codes: IEA electronic annotation; IMP mutant phenotype; NAS non-traceable author statement

Genes annotated directly (4):
- eif-6 (Eukaryotic translation initiation factor 6): involved in, IMP PMID:17507929
- ncbp-1 (Nuclear cap-binding protein subunit 1): involved in, NAS PMID:19632182
- ncbp-2 (Nuclear cap-binding protein subunit 2): involved in, NAS PMID:19632182
- tsn-1 (Staphylococcal nuclease domain-containing protein 1): involved in, IMP PMID:14508492

Genes annotated directly: involved in, IEA (18):
D1007.20 mir-242 mir-244 mir-251 mir-254 mir-255 mir-35 mir-359 mir-46 mir-53 mir-60 mir-62 mir-77 mir-788 mir-79 mir-81 mir-86 T09B4.14

Complexes and other annotated entities (1):
- Nuclear cap-binding complex: involved in, NAS PMID:19632182

Further genes annotated to more specific terms (3):
ccf-1, alg-2, alg-1
